Phenotype: utilization of nitrogen source: decreased (D-glutamic acid)
Species: Saccharomyces cerevisiae S288C
Database: Saccharomyces Genome Database phenotype annotations
Parent terms: is a utilization of nitrogen source: decreased

Genes whose perturbation gives this phenotype (1):
- SHR3 (Shr3p): unspecified, classical genetics PMID:5541525
